Organism: Danio rerio
Source: Alliance of Genome Resources disease annotations
Evidence codes: IEA electronic annotation

Associated genes (1):
- mrpl12 (mitochondrial ribosomal protein L12): implicated via orthology, IEA based on MRPL12 (Hsa)

Disease: combined oxidative phosphorylation deficiency 45
A combined oxidative phosphorylation deficiency that has material basis in homozygous or compound heterozygous mutation in the MRPL12 gene on chromosome 17q25.3.
Identifier: DOID:0112113
Synonyms: COXPD45; MRPL12-RELATED CONDITION
Parent terms: is a autosomal recessive disease; is a combined oxidative phosphorylation deficiency
